box C/D methylation guide snoRNP complex
Drosophila melanogaster, Gene Ontology annotations

A ribonucleoprotein complex containing a box C/D type RNA that is capable of ribose-2'-O-methylation of target RNAs. Box C/D type RNAs are widespread in eukaryotes and in Archaea, suggesting that an RNA-based guide mechanism for directing specific RNA 2'-O-ribose methylations was present in the common ancestor of Archaea and Eukarya.

Identifier: GO:0031428
Synonyms: box C/D snoRNP ribose 2'-O methylase complex
Parent terms: is a box C/D RNP complex
Aspect: cellular component
Evidence codes: IBA biological aspect of ancestor; IEA electronic annotation; ISS sequence or structural similarity; NAS non-traceable author statement

Genes annotated directly (6):
- CG10909 (uncharacterized protein): part of, IBA
- Fib (Fibrillarin): part of, NAS PMID:22065625; IBA
- hoip (hoi-polloi): part of, IBA
- nop5 (nop5): part of, NAS PMID:22065625; IEA; IBA
- Nop56 (Nop56): part of, NAS PMID:22065625; IEA; IBA
- U3-55K (U3 small nuclear riboprotein factor 55K): part of, NAS PMID:22065625; ISS
